interphase microtubules present in decreased numbers
Schizosaccharomyces pombe, PomBase single-locus phenotype annotations

A physical cellular phenotype observed in the vegetative growth phase of the life cycle in which cells contain less cytoplasmic microtubules than normal during interphase of the mitotic cell cycle.

Identifier: FYPO:0009102
Synonyms: decreased number of interphase microtubules; fewer microtubules present during mitotic interphase
Parent terms: is a microtubules present in decreased numbers

Genes whose perturbation gives this phenotype (1):
- mto1 (gamma tubulin complex linker Mto1): mto1delta (deletion, microscopy) PMID:36980258
